Transcription factor: BCLAF1 (BCL2 associated transcription factor 1)
Species: Homo sapiens
Database: TransmiR v3, ChIP-seq

Level 1: binding at a predicted promoter (83):
- hsa-mir-10396a
- hsa-mir-10396b
- hsa-mir-10398
- hsa-mir-10401
- hsa-mir-1180
- hsa-mir-12119
- hsa-mir-12136
- hsa-mir-1234
- hsa-mir-1296
- hsa-mir-1301
- hsa-mir-1302-10
- hsa-mir-1302-3
- hsa-mir-146b
- hsa-mir-181c
- hsa-mir-181d
- hsa-mir-191
- hsa-mir-29b-2
- hsa-mir-29c
- hsa-mir-30b
- hsa-mir-30d
- hsa-mir-3128
- hsa-mir-3137
- hsa-mir-3143
- hsa-mir-3159
- hsa-mir-3648-1
- hsa-mir-3648-2
- hsa-mir-3652
- hsa-mir-3660
- hsa-mir-3675
- hsa-mir-3679
- hsa-mir-3927
- hsa-mir-3928
- hsa-mir-425
- hsa-mir-4256
- hsa-mir-4425
- hsa-mir-4437
- hsa-mir-4477b
- hsa-mir-4492
- hsa-mir-4508
- hsa-mir-4521
- hsa-mir-4642
- hsa-mir-4660
- hsa-mir-4667
- hsa-mir-4674
- hsa-mir-4706
- hsa-mir-4728
- hsa-mir-4738
- hsa-mir-4746
- hsa-mir-4753
- hsa-mir-492
- hsa-mir-5087
- hsa-mir-5088
- hsa-mir-5194
- hsa-mir-548al
- hsa-mir-548u
- hsa-mir-564
- hsa-mir-5693
- hsa-mir-5703
- hsa-mir-5708
- hsa-mir-571
- hsa-mir-5787
- hsa-mir-6073
- hsa-mir-6077
- hsa-mir-6505
- hsa-mir-661
- hsa-mir-6724-1
- hsa-mir-6724-2
- hsa-mir-6724-3
- hsa-mir-6724-4
- hsa-mir-6764
- hsa-mir-6784
- hsa-mir-6799
- hsa-mir-6810
- hsa-mir-6822
- hsa-mir-6857
- hsa-mir-6859-2
- hsa-mir-6863
- hsa-mir-6881
- hsa-mir-7-3
- hsa-mir-760
- hsa-mir-8072
- hsa-mir-8075
- hsa-mir-8089

Level 2: binding at a promoter supported by high-throughput data (95):
hsa-mir-1226, hsa-mir-1273c, hsa-mir-1278, hsa-mir-1288, hsa-mir-1290, hsa-mir-1292, hsa-mir-1294, hsa-mir-1302-11, hsa-mir-1825, hsa-mir-186, hsa-mir-1914, hsa-mir-210, hsa-mir-3115, hsa-mir-3121, hsa-mir-3130-2, hsa-mir-3146, hsa-mir-3150a, hsa-mir-3157, hsa-mir-3160-1, hsa-mir-3177, hsa-mir-3192, hsa-mir-32, hsa-mir-320b-2, hsa-mir-3607, hsa-mir-3611,
hsa-mir-3655, hsa-mir-3684, hsa-mir-3910-2, hsa-mir-3942, hsa-mir-4263, hsa-mir-4315-2, hsa-mir-4448, hsa-mir-4485, hsa-mir-4506, hsa-mir-4511, hsa-mir-4512, hsa-mir-4646, hsa-mir-4651, hsa-mir-4673, hsa-mir-4695, hsa-mir-4721, hsa-mir-4723, hsa-mir-4749, hsa-mir-4750, hsa-mir-4755, hsa-mir-4781, hsa-mir-4804, hsa-mir-5001, hsa-mir-5006, hsa-mir-5009,
hsa-mir-5089, hsa-mir-5091, hsa-mir-5094, hsa-mir-548ar, hsa-mir-548e, hsa-mir-555, hsa-mir-558, hsa-mir-5697, hsa-mir-576, hsa-mir-580, hsa-mir-6125, hsa-mir-632, hsa-mir-647, hsa-mir-648, hsa-mir-6514, hsa-mir-6516, hsa-mir-6741, hsa-mir-6743, hsa-mir-6751, hsa-mir-6755, hsa-mir-6758, hsa-mir-6766, hsa-mir-6769a, hsa-mir-6791, hsa-mir-6802,
hsa-mir-6803, hsa-mir-6804, hsa-mir-6806, hsa-mir-6816, hsa-mir-6831, hsa-mir-6847, hsa-mir-6849, hsa-mir-6852, hsa-mir-6853, hsa-mir-6859-3, hsa-mir-6874, hsa-mir-6877, hsa-mir-6878, hsa-mir-6889, hsa-mir-7106, hsa-mir-762, hsa-mir-7847, hsa-mir-8077, hsa-mir-937, hsa-mir-939
